Organism: Homo sapiens
Source: Enrichr library PheWeb 2019
Set type: genes mapped to variants associated with a trait
Resource: http://pheweb.sph.umich.edu/

Genes (21):
CDH4, CHIT1, COPS2, EPB41L3, FRG2B, IGFBP4, KCNMA1, LINC02901, LIPI, MEF2A, NSMCE2, RBFOX1, SERINC5, SQLE, SUMF1, TFB2M, TFPI, WASHC5, XKR8, ZNF157, ZNF572

Gene set: Orchitis and epididymitis
